# positive regulation of elastin catabolic process

Organism: Homo sapiens
Source: Gene Ontology annotations
Aspect: biological process
Evidence codes: ISS sequence or structural similarity

Any process that activates or increases the frequency, rate or extent of elastin catabolism, the chemical reactions and pathways resulting in the breakdown of elastin.

Genes annotated directly (1):
- MIR181B1 (microRNA 181b-1): involved in, ISS (occurs in aorta)

Identifier: GO:0110015
Parent terms: is a positive regulation of protein catabolic process; is a regulation of elastin catabolic process; is a positive regulation of glycoprotein metabolic process
Regulates: positively regulates elastin catabolic process
